autosomal dominant intellectual developmental disorder
Homo sapiens, Alliance of Genome Resources disease annotations

A intellectual disability characterized by an autosomal dominant inheritance pattern.

Identifier: DOID:0060307
Synonyms: autosomal dominant intellectual disability; autosomal dominant mental retardation; autosomal dominant non-syndromic intellectual disability; autosomal dominant non-syndromic mental retardation
Parent terms: is a autosomal dominant disease; is a intellectual disability
Child terms with annotated genes: Koolen de Vries syndrome (2); Bryant-Li-Bhoj neurodevelopmental syndrome (20); developmental delay, dysmorphic facies, and brain anomalies (1); autosomal dominant intellectual developmental disorder 57 (1); autosomal dominant intellectual developmental disorder 58 (1); autosomal dominant intellectual developmental disorder 59 (1); autosomal dominant intellectual developmental disorder 61 (1); autosomal dominant intellectual developmental disorder 62 (1); autosomal dominant intellectual developmental disorder 63 with macrocephaly (1); autosomal dominant intellectual developmental disorder 64 (1); autosomal dominant intellectual developmental disorder 65 (1); autosomal dominant intellectual developmental disorder 66 (1); autosomal dominant intellectual developmental disorder 67 (1); autosomal dominant intellectual developmental disorder 68 (1); autosomal dominant intellectual developmental disorder 69 (1); autosomal dominant intellectual developmental disorder 70 (1); autosomal dominant intellectual developmental disorder 71 with behavioral abnormalities (1); autosomal dominant intellectual developmental disorder 72 (1); autosomal dominant intellectual developmental disorder 73 (1); autosomal dominant intellectual developmental disorder 74 (1); autosomal dominant intellectual developmental disorder 75 (1); autosomal dominant intellectual developmental disorder type FRA12A (1); autosomal dominant intellectual developmental disorder 60 with seizures (1); intellectual developmental disorder with dysmorphic facies and behavioral abnormalities (1); neurodevelopmental disorder with or without autism or seizures (1); ReNU syndrome (1); neurodevelopmental disorder with speech delay, movement abnormalities, and seizures (1); intellectual developmental disorder with seizures and dysmorphic facies (1); autosomal dominant intellectual developmental disorder 1 (1); autosomal dominant intellectual developmental disorder 3 (1); autosomal dominant intellectual developmental disorder 5 (1); autosomal dominant intellectual developmental disorder 6 (1); autosomal dominant intellectual developmental disorder 7 (1); autosomal dominant neurodevelopmental disorder with or without hyperkinetic movements and seizures (1); NESCAV syndrome (1); autosomal dominant intellectual developmental disorder 10 (1); autosomal dominant intellectual developmental disorder 11 (1); Schuurs-Hoeijmakers syndrome (1); GAND syndrome (1); autosomal dominant intellectual developmental disorder 19 (1); neurodevelopmental disorder with hypotonia, stereotypic hand movements, and impaired language (1); autosomal dominant intellectual developmental disorder 21 (2); autosomal dominant intellectual developmental disorder 22 (1); autosomal dominant intellectual developmental disorder 23 (1); Vulto-van Silfout-de Vries syndrome (1); Xia-Gibbs syndrome (1); autosomal dominant intellectual developmental disorder 26 (1); Coffin-Siris syndrome 9 (1); Helsmoortel-Van Der Aa syndrome (1); autosomal dominant intellectual developmental disorder 29 (1); autosomal dominant intellectual developmental disorder 30 (1); autosomal dominant intellectual developmental disorder 31 (1); Arboleda-Tham syndrome (1); autosomal dominant intellectual developmental disorder 33 (1); autosomal dominant intellectual developmental disorder 34 (1); autosomal dominant intellectual developmental disorder 35 (1); autosomal dominant intellectual developmental disorder 36 (1); White-Sutton syndrome (1); autosomal dominant intellectual developmental disorder 38 (1); autosomal dominant intellectual developmental disorder 39 (1)
Evidence codes: IAGP association of genotype and phenotype; IEA electronic annotation

Associated genes (4):
- MBD5 (methyl-CpG binding domain protein 5): implicated via orthology, IEA based on Mbd5 (Mmu)
- AUTS2 (activator of transcription and developmental regulator AUTS2): implicated via orthology, IEA based on Auts2 (Mmu)
- PPP2R5C (protein phosphatase 2 regulatory subunit B'gamma): implicated, IAGP
- ZBTB18 (zinc finger and BTB domain containing 18): implicated via orthology, IEA based on Zbtb18 (Mmu)

Further genes annotated to more specific terms (150):
- ADNP (activity dependent neuroprotector homeobox)
- AHDC1 (AT-hook DNA binding motif containing 1)
- AP2M1 (adaptor related protein complex 2 subunit mu 1)
- ARID1A (AT-rich interaction domain 1A)
- ARID1B (AT-rich interaction domain 1B)
- ARID2 (AT-rich interaction domain 2)
- ASH1L (ASH1 like histone lysine methyltransferase)
- ATP2B1 (ATPase plasma membrane Ca2+ transporting 1)
- ATXN7L3 (ataxin 7 like 3)
- BICRA (BRD4 interacting chromatin remodeling complex associated protein)
- BPTF (bromodomain PHD finger transcription factor)
- CACNA1C (calcium voltage-gated channel subunit alpha1 C)
- CACNG2 (calcium voltage-gated channel auxiliary subunit gamma 2)
- CAMK2A (calcium/calmodulin dependent protein kinase II alpha)
- CAMK2B (calcium/calmodulin dependent protein kinase II beta)
- CAMK2G (calcium/calmodulin dependent protein kinase II gamma)
- CDH15 (cadherin 15)
- CERT1 (ceramide transporter 1)
- CHAMP1 (chromosome alignment maintaining phosphoprotein 1)
- CHD1 (chromodomain helicase DNA binding protein 1)
- CHD3 (chromodomain helicase DNA binding protein 3)
- CHD4 (chromodomain helicase DNA binding protein 4)
- CIC (capicua transcriptional repressor)
- CLTC (clathrin heavy chain)
- CTCF (CCCTC-binding factor)
- CTCFL (CCCTC-binding factor like)
- CTNNB1 (catenin beta 1)
- CUL3 (cullin 3)
- DEAF1 (DEAF1 transcription factor)
- DHX30 (DExH-box helicase 30)
- DHX9 (DExH-box helicase 9)
- DIP2B (DIP2 acetate--CoA ligase B (putative))
- DLG4 (discs large MAGUK scaffold protein 4)
- DPF2 (double PHD fingers 2)
- DPP6 (dipeptidyl peptidase like 6)
- DYRK1A (dual specificity tyrosine phosphorylation regulated kinase 1A)
- EEF1A2 (eukaryotic translation elongation factor 1 alpha 2)
- EPB41L1 (erythrocyte membrane protein band 4.1 like 1)
- FBXO11 (F-box protein 11)
- FBXW7 (F-box and WD repeat domain containing 7)
- FEM1B (fem-1 homolog B)
- FRMD3 (FERM domain containing 3)
- FRMD5 (FERM domain containing 5)
- GATAD2B (GATA zinc finger domain containing 2B)
- GNB1 (G protein subunit beta 1)
- GRIA1 (glutamate ionotropic receptor AMPA type subunit 1)
- GRIN1 (glutamate ionotropic receptor NMDA type subunit 1)
- GRIN2B (glutamate ionotropic receptor NMDA type subunit 2B)
- H3-3A (H3.3 histone A)
- H3-3B (H3.3 histone B)
- H3-4 (H3.4 histone, cluster member)
- H3-5 (H3.5 histone)
- H3-7 (H3.7 histone (putative))
- H3C1 (H3 clustered histone 1)
- H3C10 (H3 clustered histone 10)
- H3C11 (H3 clustered histone 11)
- H3C12 (H3 clustered histone 12)
- H3C13 (H3 clustered histone 13)
- H3C14 (H3 clustered histone 14)
- H3C15 (H3 clustered histone 15)
- H3C2 (H3 clustered histone 2)
- H3C3 (H3 clustered histone 3)
- H3C4 (H3 clustered histone 4)
- H3C6 (H3 clustered histone 6)
- H3C7 (H3 clustered histone 7)
- H3C8 (H3 clustered histone 8)
- H3Y1 (H3.Y histone 1)
- H3Y2 (H3.Y histone 2)
- HIVEP2 (HIVEP zinc finger 2)
- HNRNPC (heterogeneous nuclear ribonucleoprotein C)
- INTS6 (integrator complex subunit 6)
- KANSL1 (KAT8 regulatory NSL complex subunit 1)
- KANSL1L (KAT8 regulatory NSL complex subunit 1 like)
- KAT6A (lysine acetyltransferase 6A)
- KCNK3 (potassium two pore domain channel subfamily K member 3)
- KCNQ5 (potassium voltage-gated channel subfamily Q member 5)
- KDM2B (lysine demethylase 2B)
- KDM4B (lysine demethylase 4B)
- KIF1A (kinesin family member 1A)
- KLHL20 (kelch like family member 20)
- KMT2B (lysine methyltransferase 2B)
- KMT5B (lysine methyltransferase 5B)
- LMAN2L (lectin, mannose binding 2 like)
- LRRC7 (leucine rich repeat containing 7)
- MARK2 (microtubule affinity regulating kinase 2)
- MED13 (mediator complex subunit 13)
- MEF2C (myocyte enhancer factor 2C)
- MYT1L (myelin transcription factor 1 like)
- NAA15 (N-alpha-acetyltransferase 15, NatA auxiliary subunit)
- NFE2L2 (NFE2 like bZIP transcription factor 2)
- NUS1 (NUS1 dehydrodolichyl diphosphate synthase subunit)
- PACS1 (phosphofurin acidic cluster sorting protein 1)
- PHF10 (PHD finger protein 10)
- PIP5K1C (phosphatidylinositol-4-phosphate 5-kinase type 1 gamma)
- POGZ (pogo transposable element derived with ZNF domain)
- PPFIA3 (PPFI scaffold protein A3)
- PPP2R1A (protein phosphatase 2 scaffold subunit Aalpha)
- PPP2R5D (protein phosphatase 2 regulatory subunit B'delta)
- PSMC3 (proteasome 26S subunit, ATPase 3)
- PSMC5 (proteasome 26S subunit, ATPase 5)
- PUM1 (pumilio RNA binding family member 1)
- PURA (purine rich element binding protein A)
- RAB11B (RAB11B, member RAS oncogene family)
- RAC1 (Rac family small GTPase 1)
- RAC2 (Rac family small GTPase 2)
- RAC3 (Rac family small GTPase 3)
- RFX7 (regulatory factor X7)
- RING1 (ring finger protein 1)
- RNF2 (ring finger protein 2)
- RNU4-2 (RNA, U4 small nuclear 2)
- RNU5B-1 (RNA, U5B small nuclear 1)
- SET (SET nuclear proto-oncogene)
- SETBP1 (SET binding protein 1)
- SETD1A (SET domain containing 1A, histone lysine methyltransferase)
- SETD1B (SET domain containing 1B, histone lysine methyltransferase)
- SETD2 (SET domain containing 2, histone lysine methyltransferase)
- SETD5 (SET domain containing 5)
- SIN3A (SIN3 transcription regulator family member A)
- SMARCA4 (SWI/SNF related BAF chromatin remodeling complex subunit ATPase 4)
- SMARCB1 (SWI/SNF related BAF chromatin remodeling complex subunit B1)
- SMARCC1 (SWI/SNF related BAF chromatin remodeling complex subunit C1)
- SMARCC2 (SWI/SNF related BAF chromatin remodeling complex subunit C2)
- SMARCD1 (SWI/SNF related BAF chromatin remodeling complex subunit D1)
- SMARCD2 (SWI/SNF related BAF chromatin remodeling complex subunit D2)
- SMARCD3 (SWI/SNF related BAF chromatin remodeling complex subunit D3)
- SMARCE1 (SWI/SNF related BAF chromatin remodeling complex subunit E1)
- SOX11 (SRY-box transcription factor 11)
- SOX4 (SRY-box transcription factor 4)
- SRRM2 (serine/arginine repetitive matrix 2)
- SRSF1 (serine and arginine rich splicing factor 1)
- STAG1 (STAG1 cohesin complex component)
- SUPT16H (SPT16 homolog, facilitates chromatin remodeling subunit)
- SYNGAP1 (synaptic Ras GTPase activating protein 1)
- TAF4 (TATA-box binding protein associated factor 4)
- TANC1 (tetratricopeptide repeat, ankyrin repeat and coiled-coil containing 1)
- TANC2 (tetratricopeptide repeat, ankyrin repeat and coiled-coil containing 2)
- TBL1XR1 (TBL1X/Y related 1)
- TLK2 (tousled like kinase 2)
- TNPO1 (transportin 1)
- TNPO2 (transportin 2)
- TRA2B (transformer 2 beta homolog)
- TRIO (trio Rho guanine nucleotide exchange factor)
- TRIP12 (thyroid hormone receptor interactor 12)
- U2AF2 (U2 small nuclear RNA auxiliary factor 2)
- UBR5 (ubiquitin protein ligase E3 component n-recognin 5)
- UNC13A (unc-13 homolog A)
- YWHAZ (tyrosine 3-monooxygenase/tryptophan 5-monooxygenase activation protein zeta)
- YY1 (YY1 transcription factor)
- ZMYND11 (zinc finger MYND-type containing 11)
- ZNF292 (zinc finger protein 292)
